LOX IMVI
Homo sapiens, Harmonizome dataset BioGPS Cell Line Gene Expression Profiles

Human melanoma cell line. (BRENDA Tissue and Enzyme Source Ontology, BTO_0004151)

Set type: cell line
Association: gene-cell line associations by differential expression of gene across cell lines
Measurement: gene expression by microarray

High expression (550):
PTPRN2 TBX21 QTGAL KIAA1549L ARC SPANXC CD93 KRT33A KRT33B SPOUT1 CLDN14 ADAMTS6 APCS HTR1A CCT8L2 KISS1 IL1B PTPN22 SIGLEC15 KCNG1 ZSWIM1 CSF3 ESM1 GPR65 CDH18
CCL20 IL13RA2 AK5 SUGCT NTNG1 SPEG MTHFD2L CXCL2 AGPAT4 SSTR5 SPHK1 MAP3K20 SERPINB8 ADTRP CXCL1 KRT34 LIMS3 MMP9 NLRP3 SMYD5 IFT140 PEX16 RNF2 CDK17 SLC35H1
NRIP3 CXCL8 CYP2D6 CLPB ATF6B ADAM19 MAPKAP1 POMT2 PCDHB12 AP2S1 APLP2 SUPT3H FGF2 EEF1D BTG1 PPP1R15A CRADD MOB3B MTG1 IL1A SPP2 FAM50B ARHGAP10 MME COLEC10
HAS2 TNIP3 NRP2 CXCL3 AIM2 DNAH9 NTM IGLV3-19 AOX1 DLG4 PRKCE IL24 CIDEA HIVEP3 AIRE HLX HUNK NKX6-1 POU4F2 PLPPR1 MSR1 DNAAF8 KRT31 RUSC2 PBX2
METTL5 WDR74 NOSIP TNIP2 NEDD4L ELK3 SMAGP KDSR MED24 SIGIRR ZFP64 KRTAP5-8 LTBP4 TNFAIP1 POLR3F FDXR GRM1 UQCC1 PITPNC1 METTL22 ATG13 PANX1 TGFBR2 PLAUR UPP1
GSDMD DAXX TFCP2 NR2C2 LIMS1 RGS3 ODF2 INHBA SERPINB2 ZNF804A TP53TG5 ASB1 ZNF202 DDX43 TMPRSS15 TMEM204 RCL1 DYRK3 BACH1 PAX7 LMBR1L ZNF408 GFPT2 SLC6A15 SMG6
SLC35C1 SIRT5 CEMP1 CASC3 DLC1 RGS10 CD209 HOXA6 ZNF696 PHC2 COPS6 FKBP10 POLD4 KCTD12 PDE6D PUM3 MTFR1 ZPR1 PLTP C2CD2 MAP3K7CL LANCL1 CASP4 HSP90B1 GLI3
RRAS ZFTRAF1 KRT19P2 PLEKHA5 MYG1 FAM182A RBMS1 ZNF335 POLR1E PAPPA2 ZNRD2 CD8A TADA2A UTF1 MT4 CHRNA9 GID4 UNC93A SP140L PAK1 GPR39 PCDH9 MC1R ALPG IGHMBP2
BCL11A CYTH4 AJAP1 MSC LCN1 TEAD4 SP100 NRL B3GALT4 ELOVL5 SIGLEC5 P2RX3 FOXD1 POU2F2 HMGN4 ADPRM YES1 AATF TFPI2 STK16 RCAN1 JMJD7 CHST10 PLGRKT UTP18
SP110 MAP2K3 EML2 RAB14 COL6A2 NRIP1 PLAG1 EVA1B BCL11B PTPRR ALX1 PAPPA LRP4 SPAG4 RPL13P5 GPR176 CLBA1 APC2 RARG DHX58 OR2H1 CUL9 ANKRD27 RAB3GAP1 MCL1
FOSL1 NAV3 NDST2 TMEM268 GRPEL1 PLEK2 NPC1 SMOX BOP1 PCDHB13 FOXJ1 ZNF688 VNN1 FRAS1 MUC5B ESRRA ABT1 GART ZC3H12A ERCC1 AP3M2 DPAGT1 NCKAP1 NCK2 NEK3
SIPA1 DOC2B PIGL PITPNM1 FGF5 ATP8A2 CEACAM3 ZBTB16 SAGE1 HOXD13 BMP2 CDHR5 GNL1 CNTFR HMGA2 RTEL1 PGK1 EML3 GTF3C3 NELFB CLIC1 MAT1A CDCA4 PNMA3 NME7
PGS1 IRF3 PLK3 SLC20A1 FAM174C NLE1 PROCR GTF2A1 YBX3 FJX1 ZNF516 B4GALT6 PSMD13 MAGEB2 ASB6 CMAS GGH MYC EIF4EBP1 OSBPL8 IL7 FAF1 PRDM12 DSPP IFI44
PRIM1 EGFL7 EPB41L2 GTF2H4 WHR1 ARF3 PBX3 BYSL FXYD5 TMEM231 PTGES2 ALDH1A3 GFUS CA4 MED9 CRH BDKRB1 ITGA4 SP140 TDO2 RAPGEF1 AAMP NCKAP1L SNCG RPP25
GPR3 KCNQ1DN KNOP1 VPS28 MIIP GADD45B MBD5 CTNNBL1 TAOK3 PFDN2 LDAH ARMCX5 KATNA1 BNIP1 POLRMT TNIP1 PYROXD1 BDNF UTP6 ZFAND3 CHRNA5 RIC8A HS3ST3A1 IVNS1ABP ATOSB
DIABLO PIGO TEX10 BMAL2 SMURF2 COQ4 GALC AUP1 NUDC ANXA6 KCMF1 RNASEH1 PPP1CC PRMT1 NELFE PPP2R5D DDB2 PGGHG TSHZ2 PPP1R14B STEAP1 SEMA6B TRIM5 IPO7 PLIN3
VASP NPM3 SYF2 KLHL9 AKAP12 CYP20A1 SPEF1 FBXL6 LOC100507630 ECSIT LYPLA1 CCL21 ASTN2 AGPAT5 NFKBIL1 APBB2 PSMD2 SLC6A11 DLL3 VRTN ADGRE1 AMDHD2 SERPINB7 CHST11 TAF4B
MCTP1 COL9A3 CDK5R2 KRT15 LAT2 EMG1 GGTLC2 VRK2 NAMPT TRIM32 RIGI FAM234B CHMP6 USP25 RELA KATNB1 RUVBL2 RPL10L NTAQ1 PRDM4 ZBTB14 OXLD1 LSM2 SLC25A3 CLP1
ATG101 PART1 CSNK2A1 TRIM27 PLD2 ABCC10 ADA MYO1A TBL3 GLO1 INTS8 SASH1 ROBO3 BCL2A1 CBL KYNU MCF2 NELFA ATIC GPN3 DAO MACO1 YARS2 LY6D SEPTIN10
PEMT SRPX2 INTS6 RPL8 DTX4 WNT5A CCT4 CACNB3 PEX5 PLSCR3 NIT1 MTMR6 AP4M1 R3HDM2 CTDSP2 NXT1 MED22 JARID2 HNF1A TAF15 COG5 BAD CSF2 TMEM41B SLC22A4
MYOM2 POLM OPCML PCLO OR1F1 PTPRH ISG20 GIT1 CCL27 CEP15 HOXB2 TWF2 HAB1 CNPY3 EREG PRDM10 CTSB PTPN1 PAX3 PSME3 CAMTA2 VPS37B DPF2 FAM131A GJC1
CCT7 RGP1 UBXN1 TUBGCP2 THBS4 EXOSC4 CSTF2 NELL2 PTK2 PUS3 RPS19 ZMYM6 RETREG3 TARBP2 TFPT PHC1 METTL1 SNAI2 TRIM25 SNX24 CCDC90B BEX1 PUF60 HMGA1 DGAT1

Low expression (236):
SFXN1, MCTS1, USP9X, C1GALT1C1, IMPDH1, ST13, CREG1, AHDC1, ASAH1, RNASET2, PPM1F, NECAB3, LAMTOR3, PI4KA, ZNF43, DHCR7, BBS9, POLR2B, NUDT9, RBBP7, RNF115, ZNF652, NSUN5, TRIM37, EIF2S3,
TCTA, ATXN10, HSD17B10, COPG1, BAG2, FOXN3, ITGAE, UNC13B, RBM25, STAG2, KLHL26, RSRP1, TUFT1, PACSIN2, RRN3P1, DGCR2, PLXNB2, KEAP1, DNAJC12, ARHGEF3, RBX1, ZMIZ1, PRKACA, MTMR3, AGFG2,
KIF5A, LOC51145, IRF6, G3BP2, UFD1, RBM41, PALLD, SPECC1L, PDLIM1, CLTC, DNAJA1, SDHAP1, SQOR, NPEPPS, LITAF, ACSL1, ZNF211, SEC31B, SMARCA5, ZC4H2, CHST5, ZNF331, MICALL2, DHX15, PIR,
DMXL1, PDXDC1, ARL2BP, MOAP1, MPC2, C22orf46P, PARK7, OAT, EIF1AX, STX10, FUCA1, SPTAN1, MRTFB, SKP1, SEC24A, PSPH, HBQ1, YWHAH, HNRNPH1, TRAK1, LRRC47, TRRAP, TPD52, FADS3, SPTBN1,
HCCS, OR7E156P, PIMREG, UBQLN2, ASB13, EPHX1, CALM2, SEC11A, BTD, SLC25A44, LUC7L2, MYH10, HADH, SUCLA2, PIN1, PCYT1A, ZNF253, ATG4B, PHKA1, CBX3, DAZAP2, TARDBP, HACD2, CRBN, GPRC5B,
S100A10, SEC31A, TMEM165, SLC30A9, FBXO42, FARP1, FASTK, ABCB1, BSN, AVEN, DMPK, SCRN3, MAN2A2, HINT1, COPS2, MAGEF1, SARAF, UBE2K, DNM2, EXOSC10, PDHA1, ATP2B4, PHACTR4, GRB10, PHGDH,
ZNF468, DDX3X, WDR83OS, TUBA4A, SDHA, HIC2, OSBPL3, H2AZ2, ZBTB48, KANK2, ARAF, DNAJC11, PSMA4, SDAD1, SEMA4D, NETO2, CXADR, SNX4, RUFY1, SRSF1, DYNLL1, AKAP17A, CLCN3, PCTP, IFI30,
LCMT2, CTDSPL, TSR2, YTHDF2, CLDN15, CARM1, CMC2, NDUFA2, HPX, MORF4L1, VCPKMT, PRDX2, ARL6IP1, SKIC8, ZCCHC14, ERCC8, MED14, ENAH, MAP2K6, ITPR3, TSPAN3, SH3YL1, TUG1, SRP9, ZNF574,
SLAMF7, TEX2, DNASE2, HSD17B7, FAM171A1, FEM1C, TMA7, GSTM3, ATP6V0E2, CENPU, DCTN6, LARP7, RASSF4, RCOR1, GAK, ADGRA3, SDF4, FAM114A1, GDE1, SPTSSA, PPP1R10, MRPL40, DCUN1D4, DECR2, PARP4,
RAB15, UBR4, NKTR, PCYOX1L, REPIN1, HUWE1, IL13RA1, ASL, THAP7, CLINT1, PODXL
